fatty acid elongase complex
Macaca mulatta, Gene Ontology annotations

A tetrameric complex of four different subunits which catalyzes the elongation of a fatty acid chain 2 carbon units at a time in the synthesis of very long chain fatty acids.

Identifier: GO:0009923
Parent terms: is a membrane protein complex; is a endoplasmic reticulum protein-containing complex; is a transferase complex; part of endoplasmic reticulum membrane
Aspect: cellular component
Evidence codes: IEA electronic annotation

Genes annotated directly (2):
- HSD17B12 (hydroxysteroid 17-beta dehydrogenase 12): part of, IEA
- ELOVL6 (ELOVL fatty acid elongase 6): part of, IEA
